Organism: Homo sapiens
Source: HumanCyc, ConsensusPathDB

Genes (5):
- NADSYN1 (NAD synthetase 1)
- NMNAT1 (nicotinamide nucleotide adenylyltransferase 1)
- NMNAT2 (nicotinamide nucleotide adenylyltransferase 2)
- NMNAT3 (nicotinamide nucleotide adenylyltransferase 3)
- QPRT (quinolinate phosphoribosyltransferase)

Pathway: NAD biosynthesis from 2-amino-3-carboxymuconate semialdehyde
